# Coccidioidomycosis

Organism: Homo sapiens
Source: Harmonizome dataset DisGeNET Gene-Disease Associations
Set type: disease
Association: gene-disease associations curated from genetic association studies
Measurement: genetic association by data aggregation from genome-wide association and other genetic association studies

A primary systemic mycosis that results_in systemic fungal infection, has_material_basis_in Coccidioides immitis, transmitted_by airborne spores and has_symptom conjunctivitis, has_symptom arthritis, has_symptom chest pain and results_in_formation_of skin nodules. (Human Disease Ontology, DOID_13450)

Genes (14):
ABO, CD14, CYP51A1, IFNG, IL13, IL1A, IL1B, IL1RN, MBL2, MRC1, S100A6, SDS, TNF, TTR

Link: https://www.disgenet.org/browser/0/1/0/C0009186
